Organism: Homo sapiens
Source: ChEA3 tissue library, osteoblast
Content: genes co-expressed with the factor in samples of this tissue

Co-expressed genes (1):
- XK (X-linked Kx blood group antigen, Kell and VPS13A binding protein)

Transcription factor: NKX1-1 (NK1 homeobox 1)
